microRNA set: protein phosphatase regulator activity
Species: Mus musculus
Database: miEAA, miRPathDB GO Molecular function mature

microRNAs (9):
mmu-miR-105, mmu-miR-291a-3p, mmu-miR-291a-5p, mmu-miR-291b-5p, mmu-miR-294-3p, mmu-miR-295-3p, mmu-miR-302a-3p, mmu-miR-302b-3p, mmu-miR-302d-3p
